Organism: Homo sapiens
Source: miEAA, GO Annotations indirect mature

microRNAs (214):
hsa-let-7a-5p, hsa-let-7b-5p, hsa-let-7c-5p, hsa-let-7d-5p, hsa-let-7e-5p, hsa-let-7f-5p, hsa-let-7g-5p, hsa-let-7i-5p, hsa-miR-100-5p, hsa-miR-101-3p, hsa-miR-106a-3p, hsa-miR-106a-5p, hsa-miR-106b-5p, hsa-miR-10a-5p, hsa-miR-1208, hsa-miR-122-5p, hsa-miR-124-3p, hsa-miR-1252-5p, hsa-miR-125a-3p, hsa-miR-1261, hsa-miR-1277-5p, hsa-miR-1303, hsa-miR-130a-3p, hsa-miR-130b-3p, hsa-miR-136-5p,
hsa-miR-140-3p, hsa-miR-142-5p, hsa-miR-146b-3p, hsa-miR-149-5p, hsa-miR-155-5p, hsa-miR-15b-5p, hsa-miR-16-5p, hsa-miR-17-5p, hsa-miR-181a-2-3p, hsa-miR-183-5p, hsa-miR-185-5p, hsa-miR-188-5p, hsa-miR-190a-3p, hsa-miR-192-5p, hsa-miR-193a-5p, hsa-miR-193b-3p, hsa-miR-193b-5p, hsa-miR-196a-5p, hsa-miR-196b-5p, hsa-miR-197-3p, hsa-miR-19b-3p, hsa-miR-203a-3p, hsa-miR-204-5p, hsa-miR-20a-5p, hsa-miR-20b-5p,
hsa-miR-21-5p, hsa-miR-211-5p, hsa-miR-215-5p, hsa-miR-218-5p, hsa-miR-222-3p, hsa-miR-223-5p, hsa-miR-24-3p, hsa-miR-26b-5p, hsa-miR-296-3p, hsa-miR-301a-3p, hsa-miR-301b-3p, hsa-miR-30a-5p, hsa-miR-3135b, hsa-miR-3155a, hsa-miR-3155b, hsa-miR-3162-3p, hsa-miR-3173-3p, hsa-miR-3174, hsa-miR-3202, hsa-miR-323b-3p, hsa-miR-324-3p, hsa-miR-324-5p, hsa-miR-331-3p, hsa-miR-339-5p, hsa-miR-342-3p,
hsa-miR-3609, hsa-miR-3612, hsa-miR-3652, hsa-miR-3662, hsa-miR-3663-5p, hsa-miR-3666, hsa-miR-3679-3p, hsa-miR-3689d, hsa-miR-3713, hsa-miR-371a-5p, hsa-miR-371b-5p, hsa-miR-372-5p, hsa-miR-373-5p, hsa-miR-377-3p, hsa-miR-377-5p, hsa-miR-378a-5p, hsa-miR-3934-5p, hsa-miR-411-5p, hsa-miR-412-3p, hsa-miR-421, hsa-miR-424-5p, hsa-miR-4269, hsa-miR-4284, hsa-miR-4287, hsa-miR-4295,
hsa-miR-4318, hsa-miR-4423-3p, hsa-miR-4430, hsa-miR-4446-5p, hsa-miR-4458, hsa-miR-4469, hsa-miR-4500, hsa-miR-4503, hsa-miR-4514, hsa-miR-452-5p, hsa-miR-4533, hsa-miR-454-3p, hsa-miR-455-3p, hsa-miR-4639-5p, hsa-miR-4676-3p, hsa-miR-4678, hsa-miR-4685-3p, hsa-miR-4691-3p, hsa-miR-4692, hsa-miR-4693-5p, hsa-miR-4695-5p, hsa-miR-4713-5p, hsa-miR-4716-5p, hsa-miR-4724-3p, hsa-miR-4728-3p,
hsa-miR-4742-5p, hsa-miR-4753-3p, hsa-miR-4755-3p, hsa-miR-4781-3p, hsa-miR-4796-3p, hsa-miR-483-5p, hsa-miR-484, hsa-miR-493-3p, hsa-miR-499a-3p, hsa-miR-499b-3p, hsa-miR-5001-3p, hsa-miR-5006-5p, hsa-miR-5011-5p, hsa-miR-504-3p, hsa-miR-505-5p, hsa-miR-5092, hsa-miR-519d-3p, hsa-miR-526b-3p, hsa-miR-541-5p, hsa-miR-543, hsa-miR-548ah-5p, hsa-miR-551b-5p, hsa-miR-5571-5p, hsa-miR-5579-5p, hsa-miR-5582-5p,
hsa-miR-5587-5p, hsa-miR-5590-3p, hsa-miR-570-3p, hsa-miR-574-5p, hsa-miR-584-5p, hsa-miR-587, hsa-miR-6079, hsa-miR-6086, hsa-miR-6131, hsa-miR-615-3p, hsa-miR-616-5p, hsa-miR-629-3p, hsa-miR-646, hsa-miR-6499-3p, hsa-miR-650, hsa-miR-6509-3p, hsa-miR-6516-5p, hsa-miR-652-3p, hsa-miR-656-3p, hsa-miR-6715b-5p, hsa-miR-6716-3p, hsa-miR-6740-5p, hsa-miR-6758-3p, hsa-miR-6763-3p, hsa-miR-6778-3p,
hsa-miR-6779-3p, hsa-miR-6784-5p, hsa-miR-6791-3p, hsa-miR-6792-5p, hsa-miR-6801-5p, hsa-miR-6807-5p, hsa-miR-6809-3p, hsa-miR-6829-3p, hsa-miR-6832-3p, hsa-miR-6832-5p, hsa-miR-6836-3p, hsa-miR-6843-3p, hsa-miR-6848-3p, hsa-miR-6851-5p, hsa-miR-6866-3p, hsa-miR-6867-3p, hsa-miR-6867-5p, hsa-miR-6873-5p, hsa-miR-6891-5p, hsa-miR-7113-3p, hsa-miR-744-5p, hsa-miR-760, hsa-miR-764, hsa-miR-766-3p, hsa-miR-7847-3p,
hsa-miR-8057, hsa-miR-877-3p, hsa-miR-890, hsa-miR-892a, hsa-miR-892c-3p, hsa-miR-892c-5p, hsa-miR-9-5p, hsa-miR-92a-3p, hsa-miR-92b-3p, hsa-miR-93-3p, hsa-miR-93-5p, hsa-miR-96-5p, hsa-miR-98-5p, hsa-miR-99a-5p

microRNA set: tRNA aminoacylation for protein translation (GO:0006418)
